Organism: Drosophila melanogaster
Source: FlyBase gene groups

Members (41):
Balat CarT CG10486 CG12783 CG14691 CG14855 CG14856 CG14857 CG15221 CG16727 CG17751 CG17752 CG31103 CG31106 CG31272 CG3168 CG33233 CG33234 CG3690 CG42269 CG4324 CG44098 CG4459 CG4462 CG4465
CG4630 CG5592 CG6006 CG6126 CG6231 CG6356 CG7084 CG7333 CG7342 CG7458 CG8654 CG8925 Orct Orct2 rtet SLC22A

Gene group: Slc22 family of organic ions transporters (SLC22)
Identifier: FBgg0000667
Parent terms: subgroup of Transmembrane carrier proteins (SLC)
